# Leber congenital amaurosis 16

Organism: Xenopus laevis
Source: Alliance of Genome Resources disease annotations
Evidence codes: IEA electronic annotation

A Leber congenital amaurosis that has material basis in mutation in the KCNJ13 gene on chromosome 2q37.

Associated genes (2):
- kcnj13.L (potassium inwardly rectifying channel subfamily J member 13 L homeolog): implicated via orthology, IEA based on KCNJ13 (Hsa)
- kcnj13.S (potassium inwardly rectifying channel subfamily J member 13 S homeolog): implicated via orthology, IEA based on KCNJ13 (Hsa)

Identifier: DOID:0110118
Synonyms: LCA16
Parent terms: is a autosomal recessive disease; is a Leber congenital amaurosis
